microRNA set: steroid biosynthetic process
Species: Mus musculus
Database: miEAA, miRPathDB GO Biological process mature

microRNAs (11):
- mmu-miR-135a-5p
- mmu-miR-135b-5p
- mmu-miR-23a-3p
- mmu-miR-23b-3p
- mmu-miR-34c-5p
- mmu-miR-449a-5p
- mmu-miR-449b
- mmu-miR-449c-5p
- mmu-miR-511-5p
- mmu-miR-532-5p
- mmu-miR-582-5p
